Relations of Homo sapiens SLN in curated interaction databases, through Pathway Commons

SLN interacts with ATP2A1 (BioGRID/HPRD) [PMID 12032137, 12692302]; ATP2A2 (BioGRID) [PMID 12032137, 28890335]; KASH5 (IntAct/BioGRID) [PMID 25416956]; LMNA (BioGRID) [PMID 24623722]; PLN (BioGRID/HPRD) [PMID 12032137, 12692302]; PTPN11 (IntAct/BioGRID) [PMID 27229929]; SYNE4 (IntAct/BioGRID) [PMID 25416956]; TMEM79 (IntAct/BioGRID) [PMID 25416956, 31515488]; VMP1 (BioGRID) [PMID 28890335].
SLN is in a complex with ATP2A1 (CORUM) [PMID 24358354, 25983321]; ATP2A2 (CORUM) [PMID 24358354]; PLN (CORUM) [PMID 24358354].